# Endothelial cell - Fallopian Tube

Organism: Homo sapiens
Source: Enrichr library HuBMAP ASCTplusB augmented 2022
Set type: marker genes of a cell type
Resource: https://hubmapconsortium.github.io/ccf-asct-reporter/

Genes (101):
TMEM176B, SOX18, ZCCHC12, SMOC2, APLNR, BCL6B, VIP, IGHM, MYOC, TCEAL6, TRDN, ECEL1, ADH1C, IGHGP, CYP4F12, TRIM63, CCL21, RP11-478C6.6, SCNN1B, DES, CLDN5, EFS, C1QTNF4, PI16, HSPB7,
IGHA1, CCL15-CCL14, CASP12, TAFA5, CD247, ISLR, LCN6, IGLC3, PRF1, F10, IGKC, CD79B, CBFA2T3, IGLC1, NKG7, TPSAB1, RASL12, FOLR2, IGLC2, ARHGEF15, CLEC4F, C1QB, KCNK17, CTSG, CCM2L,
PPP1R14A, IGHA2, PNMA8B, PHF21B, IGHG4, DIO3, CBLN4, TMC8, CBLN1, HDC, GRIA2, CLEC14A, FXYD1, RASGRP2, CMTM5, TRBC1, NCF4, TYROBP, CPXM1, IGHG2, HEPH, IGHG1, FMO2, HAPLN2, GATA5,
SH2D3C, SELP, AGTR2, CCL19, GZMK, RAMP3, AOC3, COX7A1, CASQ2, PLVAP, CA4, MYL3, CD300A, TSKS, SEMA3G, RP11-798K23.5, OXER1, IGHG3, COX4I2, TPSB2, EFCC1, LCN10, PRSS50, MFAP4, LEFTY2,
LTC4S
